# differential genes between male and female in DRG

Organism: Homo sapiens
Source: Enrichr library Enrichr Users Contributed Lists 2020
Set type: gene lists contributed by users
Resource: https://maayanlab.cloud/Enrichr

Genes (44):
- AAAS (aladin WD repeat nucleoporin)
- ABHD3 (abhydrolase domain containing 3, phospholipase)
- ABLIM1 (actin binding LIM protein 1)
- AP4S1 (adaptor related protein complex 4 subunit sigma 1)
- BEND6 (BEN domain containing 6)
- BHLHA9 (basic helix-loop-helix family member a9)
- CAPZA1 (capping actin protein of muscle Z-line subunit alpha 1)
- CCDC85A (coiled-coil domain containing 85A)
- CDC42EP2 (CDC42 effector protein 2)
- CDK5RAP1 (CDK5RAP1 mitochondrial tRNA methylthiotransferase)
- CMPK2 (cytidine/uridine monophosphate kinase 2)
- CPNE4 (copine 4)
- CPSF2 (cleavage and polyadenylation specific factor 2)
- CYP1B1 (cytochrome P450 family 1 subfamily B member 1)
- CYSLTR2 (cysteinyl leukotriene receptor 2)
- DDAH1 (dimethylarginine dimethylaminohydrolase 1)
- DDX24 (DEAD-box helicase 24)
- DDX3Y (DEAD-box helicase 3 Y-linked)
- HINT2 (histidine triad nucleotide binding protein 2)
- IFNGR1 (interferon gamma receptor 1)
- ISL2 (ISL LIM homeobox 2)
- KCNIP2 (potassium voltage-gated channel interacting protein 2)
- KIF21A (kinesin family member 21A)
- LPAR1 (lysophosphatidic acid receptor 1)
- MATN2 (matrilin 2)
- MBLAC2 (metallo-beta-lactamase domain containing 2)
- MYO5A (myosin VA)
- PAQR5 (progestin and adipoQ receptor family member 5)
- PCDHA11 (protocadherin alpha 11)
- PIGZ (phosphatidylinositol glycan anchor biosynthesis class Z (Gwada blood group))
- PLAA (phospholipase A2 activating protein)
- PLCD4 (phospholipase C delta 4)
- RAB37 (RAB37, member RAS oncogene family)
- RAB3C (RAB3C, member RAS oncogene family)
- RAB6A (RAB6A, member RAS oncogene family)
- RAB6C (RAB6C, member RAS oncogene family)
- RAB6D (RAB6D, member RAS oncogene family)
- RNF167 (ring finger protein 167)
- SLC67A1 (solute carrier family 67 member 1)
- TH (tyrosine hydroxylase)
- TIPARP (TCDD inducible poly(ADP-ribose) polymerase)
- TMEM38A (transmembrane protein 38A)
- TSPAN8 (tetraspanin 8)
- VAMP7 (vesicle associated membrane protein 7)
